premature aging
Mus musculus (genes given as human orthologs), Harmonizome dataset MGI Mouse Phenotype Associations 2023

Set type: phenotype
Association: gene-phenotype associations from phenotyping studies of knockout mice
Measurement: association by various assays depending on phenotype

Genes (35):
- ANP32B (acidic nuclear phosphoprotein 32 family member B)
- ARHGAP1 (Rho GTPase activating protein 1)
- ATR (ATR checkpoint kinase)
- BMAL1 (basic helix-loop-helix ARNT like 1)
- BUB1B (BUB1 mitotic checkpoint serine/threonine kinase B)
- CDC14C (cell division cycle 14C)
- CISD2 (CDGSH iron sulfur domain 2)
- EFEMP1 (EGF-like fibulin extracellular matrix protein 1)
- ERCC1 (ERCC excision repair 1, endonuclease non-catalytic subunit)
- ERCC2 (ERCC excision repair 2, TFIIH core complex helicase subunit)
- FSHR (follicle stimulating hormone receptor)
- HAT1 (histone acetyltransferase 1)
- HELLS (helicase, lymphoid specific)
- KL (klotho)
- LINC-PINT (long independently transcribed non-coding RNA, p53 induced transcript)
- LMNA (lamin A/C)
- NORAD (non-coding RNA activated by DNA damage)
- NTMT1 (N-terminal Xaa-Pro-Lys N-methyltransferase 1)
- POLG (DNA polymerase gamma, catalytic subunit)
- PTHLH (parathyroid hormone like hormone)
- RASSF9 (Ras association domain family member 9)
- RBM38 (RNA binding motif protein 38)
- RPS9 (ribosomal protein S9)
- SIRT6 (sirtuin 6)
- SIRT7 (sirtuin 7)
- SPRTN (SprT-like N-terminal domain)
- SQSTM1 (sequestosome 1)
- STAG1 (STAG1 cohesin complex component)
- TACO1 (translational activator of cytochrome c oxidase I)
- TIMM23B (translocase of inner mitochondrial membrane 23 homolog B)
- TP53 (tumor protein p53)
- TP63 (tumor protein p63)
- TPP2 (tripeptidyl peptidase 2)
- TUSC2 (tumor suppressor 2, mitochondrial calcium regulator)
- ZMPSTE24 (zinc metallopeptidase STE24)
